Porthidium ophryomegas: curated Gene Ontology annotations
Source: UniProt-GOA
Evidence codes: EXP inferred from experiment

extracellular region (cellular component, GO:0005576)
- C0HLF0 (Basic phospholipase A2): located in, EXP PMID:29886171

A2-type glycerophospholipase activity (molecular function, GO:0004623)
- C0HLF0: enables, EXP PMID:29886171
